cell division site
Homo sapiens, Harmonizome dataset COMPARTMENTS Curated Protein Localization Evidence Scores

The eventual plane of cell division (also known as cell cleavage or cytokinesis) in a dividing cell. In Eukaryotes, the cleavage apparatus, composed of septin structures and the actomyosin contractile ring, forms along this plane, and the mitotic, or meiotic, spindle is aligned perpendicular to the division plane. In bacteria, the cell division site is generally located at mid-cell and is the site at which the cytoskeletal structure, the Z-ring, assembles. (Gene Ontology, GO_0032153)

Set type: cellular component
Association: protein-cellular component associations by integrating evidence from manual literature curation
Measurement: association by literature curation

Genes (38):
- PLCD3 (phospholipase C delta 3)
- RAB21 (RAB21, member RAS oncogene family)
- FSD1 (fibronectin type III and SPRY domain containing 1)
- RACGAP1 (Rac GTPase activating protein 1)
- ECT2 (epithelial cell transforming 2)
- PLEKHG6 (pleckstrin homology and RhoGEF domain containing G6)
- PITPNM1 (phosphatidylinositol transfer protein membrane associated 1)
- RAB11A (RAB11A, member RAS oncogene family)
- RAB11B (RAB11B, member RAS oncogene family)
- RDX (radixin)
- RAB11FIP3 (RAB11 family interacting protein 3)
- RAB11FIP4 (RAB11 family interacting protein 4)
- ANLN (anillin, actin binding protein)
- MYH10 (myosin heavy chain 10)
- PPP1CC (protein phosphatase 1 catalytic subunit gamma)
- MYH9 (myosin heavy chain 9)
- PKN2 (protein kinase N2)
- PKN1 (protein kinase N1)
- PLK4 (polo like kinase 4)
- NDE1 (nudE neurodevelopment protein 1)
- ITGB1 (integrin subunit beta 1)
- STAMBP (STAM binding protein)
- MEN1 (menin 1)
- MAEA (macrophage erythroblast attacher, E3 ubiquitin ligase)
- RALA (RAS like proto-oncogene A)
- ZFYVE19 (zinc finger FYVE-type containing 19)
- SSH1 (slingshot protein phosphatase 1)
- CEP55 (centrosomal protein 55)
- RHOC (ras homolog family member C)
- RHOB (ras homolog family member B)
- MASTL (microtubule associated serine/threonine kinase like)
- MYLK (myosin light chain kinase)
- OR2A4 (olfactory receptor family 2 subfamily A member 4)
- SEPTIN12 (septin 12)
- NF2 (NF2, moesin-ezrin-radixin like (MERLIN) tumor suppressor)
- SPIRE2 (spire type actin nucleation factor 2)
- MYH2 (myosin heavy chain 2)
- PSTPIP1 (proline-serine-threonine phosphatase interacting protein 1)
